Organism: Homo sapiens
Source: Harmonizome dataset GTEx Tissue Gene Expression Profiles
Set type: tissue
Association: gene-tissue associations by differential expression of gene across tissues
Measurement: gene expression by RNA-seq

High expression (1256):
CYP4F9P, RAP2C, TAB3, PRND, SLC37A3, HMGB1P8, CUX1, STK26, NKX2-4, POGLUT2, CDH24, LINGO2, TEX15, GJC1, ISOC1, GAPDHP68, ZDHHC14, VN1R17P, TBL1X, CNTROB, FAM9B, GPR161, KCNAB3, REV3L, POMGNT2,
TBC1D1, TUBB8P4, DCP1B, CCDC171, TMEM158, ANKRD26P4, ATP2B4, ADAM29, SNAPC2, PBX1, TAB3-AS2, SERTAD4-AS1, B3GLCT, RAB11FIP2, SFT2D2, MMP26, CD81, RERE, KLHL13, AKAP13, MMP11, PAEP, CAPN6, IL17RD, FAM225B,
ACTN1-DT, LEFTY2, RAD51B, TPTE2P6, TRPC4, KAT5, MEIS3, NPR2, KCNG1, POLR1A, SINHCAF, CEP135, DENND2B, POLD3, DMWD, PHETA2, RXFP2, DBN1, CCIN, OTUD3, TCF23, KCNE4, GAS1, SHMT1P1, TIPE3,
RERG, ZNF71, ATXN1, ZNF48, MIR1306, MED15P5, MITF, TSSC4, VPS13B, FRMD7, CENPW, LSM2, LINC01560, DAPK3, AHCYP7, ANKRD36BP1, PTMS, XXYLT1-AS1, ZNF496, KERA, SULF2, MYADM, RSPO3, ILK, SMC1A,
TGIF2, PTGER3, PGR, MTND5P28, DCHS1, RBFOX2, MANBAL, OR7A15P, RPS4XP9, LIG3, LZTS2, LRP12, DNM1P35, MIR4741, RNPS1P1, DHFR2, ITGA11, THBS3, CC2D2B, CCDC144BP, PCIF1, INTS11, DNAJC19P7, DPF2, CCDC127,
LINC02872, MRTFA, ANKFY1, TMEM123, WIZ, ZNF511, MEIS2, PCGF6, ZFTA, PHF14, CTTNBP2, KLHL23, MINAR2, RERG-IT1, CICP11, NPTN, HUNK, MUS81, SSC5D, CIC, FAM138C, PPP1R12C, RAMP1, SPON2, THOC5,
USP31, OPTC, SCARNA16, AFAP1, ADAMTS19, BCL9, FAM225A, ESS2, HERC5, KRT18P32, ZNF558, TBC1D3P5, ZMPSTE24, SIN3B, DSCC1, SMARCE1, ZNF696, CDC42EP3, ZC3H10, RPL27P12, FREM1, TMEM39B, DPP6, TERF2, EEFSEC,
FGD1, TRIP6, LINC00427, VPS72, TMEM200A, RNF26, MRGPRE, TEAD2, CLEC4F, ZNF232, DGCR8, TSPAN9-IT1, PLRG1, SPINDOC, SETP2, EPHB4, RAI14, PRICKLE2-AS2, TUSC1, EXT2, SERTM2, CREBBP, CBLL2, TMEM200B, LRRC55,
GNA14, TEX36, CSNK1A1P1, ZYX, SEL1L2, SGF29, PCDHGA6, SCP2D1-AS1, PCDHB15, NAV2-AS3, RPL9P18, CZIB, ADAMTS20, ZNF407, POLR2M, PLOD1, GUCY1A2, NLGN2, MIR1237, URB1, ASPN, ALDH1A2, KDR, ABCD1, DAB2IP,
TUBE1, HOXD3, ZNF516, NRM, HDAC9, CICP5, SHISAL1, HIC1, FOXJ2, AP4M1, MAOB, KHSRP, SF3A2, EIF2D, DET1, MEX3A, PCDHB7, IGHVII-44-2, GPR50-AS1, DVL3, PDCD7, TRIM32, GPATCH2L, TUBA3E, FAM131B,
RP9P, BNC2, ANKRD20A18P, ALX3, WDR82, ZBTB8A, RTL6, ERF, TNRC18, SETMAR, METTL22, SLC24A3, TMEM18, NRBP1, PTCHD3P2, ACTN4, RAX2, ADAMTS19-AS1, KRT18P60, EHMT2, ARMC9, RSPO1, TRIM28, GLRA4, PCDHB14,
LCN10, SLC4A2, IGFL3, RNASEH2B, KCNMA1, SNX12, GPR50, GYG1P1, RNF215, ESR1, COL5A1, SMAD1, ZNF500, ZMIZ1, CLEC2L, PTK7, IFNL4, PGBD1, PLEKHG3, BANF1P3, DORIP1, PRTG, OR52V1P, PIGT, PAGE1,
FAM86HP, FOXK1, AXIN2, PDS5B, CBX1, FAP, HOXD9, RPL5P34, TBX19, ERH, ASB1, CNKSR3, C11orf68, NAV2-AS2, PKD2, WBP4, C20orf141, MOV10L1, MICAL3, GNAQP1, PCDHB19P, TAF6, IGHMBP2, MOXD1, CACNB3,
LANCL2, CACNA1C-AS1, SCGB1D4, PCDHB8, BAG2, MSH6, TSPAN18, BTN2A3P, HTR2B, USP3-AS1, PRMT1, MRPL38, KCNIP1-OT1, CDR2L, DCTN2, C17orf58, ASIC2, DNAJC8, AP1S2, MYL6P3, SAG, AOPEP, NUMA1, HMGN4, HNRNPR,
CBLN1, ENPP1, HCFC1, RPL18AP7, FEM1B, LINC00899, SUN1, PDLIM7, CACNA1C-AS2, BIVM, HDGFL2, HIRIP3, MIR3940, SRF, TAF4, SNCAIP, CCR10, WRN, ST13P19, NCOR1, ELAVL1, TXLNA, RAB23, RIPOR3, GPC2,
ZNF286B, CROCCP4, HCG11, FUBP3, RERG-AS1, HIKESHI, PAMR1, FGFR2, RABAC1, LIPI, EEF1A1P1, RBM42, ERHP1, SUPT16H, RPL5P1, BRD3, EMILIN1, BANF1, CTF1, MBD3, PRDM11, ZNF670, PCDHB5, JMJD8, OR1S1,
MEX3B, MAN1A2, PDGFC, CTF2P, MYH9, LSM14B, ZNF70, FAM187B, C11orf87, MRGPRF, ZNF333, KRT8P14, MIR550A3, METTL21C, BRD7P4, MIR4738, TEDDM1, TBC1D19, ZBTB45, HOXD-AS2, FAM90A21P, SLC24A2, SYDE1, SLC22A16, SRMP1,
PCDHB18P, ADRA2C, FILIP1L, ZBTB12, ZNF503, EMX2, ARHGEF3, CTBP2, RPL19P14, SYTL4, SF3A3, GPX6, CCDC116, RPL17P33, LGALS1, ZNF354C, MIR3074, SPATA31C2, MIR186, DCX, AGPAT1, SLC39A13, BCAS2P1, RPL24P2, MEIS1-AS2,
DGKH, TUBB8P5, TWSG1, SLC25A17, ZEB1-AS1, ZCCHC12, SLC7A3, WDR1, KMT2D, RRAGA, ISLR, TUB, PPP1R21, P3H3, ZNF771, WT1, YTHDF3, FHL3, MCM3, EIF3LP1, DCHS2, ITPKB, WNT2, FAUP1, CACNA1C,
ZNF574, PLXDC1, POLR1E, EXO5, TSPAN2, TGFB1I1, TBL3, RBMX2, FOXK2, CAD, RPL36AP41, TMEM101, MACF1, FAM8A1, TLE1P1, ZNF74, SCARA3, TRAF3IP2-AS1, RRP8, SNORD67, ACTN4P1, CLCF1, PREB, KCTD15, SMC5-DT,
DDAH2, SAP30L, CDKL1, PCDHGA7, TNRC18P2, TIPRL, WDCP, PRR34, HOXD11, SOX4, ST13P15, ISM2, COPS6, TCEAL4, TMEM161A, CACNA1C-IT2, ADAMTSL1, SMG6, MFAP5, BUD13, RTEL1, OR6A2, SUPT20HL2, NBPF17P, SDAD1P2,
ZNF174, PCDHB6, ULK4, EIF2B1, EEF1A1P33, MRPS33P2, MIR604, SETD1A, ENPP2, UBE2L5, TMEM248, TAB3-AS1, ZC3H18, CCDC89, IBA57-DT, MASP1, C1QTNF6, XKR5, FBXO11, CHST14, SDAD1, RPL5P4, EFEMP2, KHDRBS1, NPM1P27,
MMP10, ATP6V0CP3, ALX4, TNRC18P3, ZNF668, WDR75, PTGFRN, PPP1R8, RPL34P33, API5P1, NPM1, CLSTN1, VEZF1, FRMD6-AS2, ST13, ELP3, SERTAD4, MFAP2, SETP20, IP6K1, COL27A1, CHRDL2, PRCC, ENOX2, POLR1F,
ZKSCAN2, GLI2, KDM2A, SNORA48, ZNF177, PCDHGB2, HOXA10, TUBB, CDC42BPB, OSR2, GSDME, ELOF1, NBN, OR5H2, SPMAP2, GJC2, SNORD124, KPNA6, HMGB1P44, RAET1M, NMD3P2, HNRNPA0, ST13P6, MACROH2A2, CHRD,
PAWR, XXYLT1, RASSF8, MCHR1, SOX12, FBXL22, SLC8A1, SRP68P1, ZNF32-AS2, SH3BGRL, DACT3-AS1, TTC28-AS1, PAGE4, KDM5C, CDK4, MTSS2, RNF216, MINDY4B, VAX2, INTS8, AGBL5-AS1, IGF2, ISLR2, HNRNPA1P1, OGG1,
NCOR1P1, ZNF99, SNORD127, OR51B2, TSHB, FTLP15, XIST, SLC8A1-AS1, PRAF2, SETD1B, SLC35E4, HYI, PCDHB12, CTU2, HDAC2, FRMD6, ZNF205, THAP3, EIF4A1P6, KRT8P28, PARVA, NPHP3-AS1, ITGB1BP2, FXYD6, KANK2,
LRP6, TMSB15B, ALG1L2, DLGAP4, MIR646, ARL2, HMGB1P1, LOC440461, HOXA10-AS, MAP3K4, SLFNL1, SPARCL1, MPTX1, LONRF2, PRICKLE2, PIGC, CTU1, SCAF1, TSSK3, MIR4649, USP22, IRF2BP1, MPRIP, RPS11P5, PCDHA3,
SYT1, SPACA6, LL0XNC01-116E7.2, FAM78B, PI4KB, MAML3, SH3GL1P1, SRSF1, SLC25A14P1, HHIPL1, PDLIM4, MEIS1, MRPL18, RASA4B, LRCH1, MYH3, VIM2P, CCT8L1P, HMGB1, CDC20P1, GLB1L2, CNTNAP1, RBBP4P2, CCT7, KRT8P23,
ZFX, GASK1A, MIR643, HNRNPA3P12, GDF6, RPS4XP3, CEP78, RBMX2P5, TSHZ3, IMPDH1P11, CST4, MIR5004, ZNF555, CACNA1C-AS4, OR52E4, BEND3P3, ZNF425, ZNF676, TUBA1A, CICP13, SART1, USP17L7, PSMB4, TNRC6A, TNXB,
JAZF1, ERI3-IT1, CEP89, JAZF1-AS1, PURG, LRFN4, TPCN2, TVP23CP2, XRCC6P3, SARM1, RFX2, NPM1P6, ABHD16A, MAMDC2-AS1, MIR4426, ZNF322, ADGRE5, CTPS1, VN1R87P, PRLHR, FAM86EP, COL15A1, GAPDHP37, MAMDC2, DIRC3,
CREB3L2, HOXD10, REN, FRG1, USP17L16P, MTND1P3, SCMH1, HSPBP1, TLE1, EMX2OS, SRRM1, BTG3, MEP1AP4, SLC35F4, VCL, MPRIPP1, RPL24P4, LYSMD4, SMPD4, BOC, SRP14, VN1R85P, BAZ1B, ZSCAN21, PHEX,
FIGLA, KRTAP6-2, TAS2R41, FIZ1, COX5BP7, ACTA2, BCAN, MED22, RPL5, NME7, PRLR, PHF2, ATP8B2, PTGIS, NPM1P39, PCDHGA5, EIF2S3, TMEM109, ST3GAL2, TMEM98, HEMK2, CORO1C, IARS1, TRMT11, CCDC174,
RPL24P8, SP5, MYO15A, RNU6-7, PLEKHH2, ACTA2-AS1, SYNGAP1, ZNF501, THOC7-AS1, MAML1, DNAJC13, COG5, RPRD1B, ST13P5, CALHM2, OR52J3, CDON, ZBED3, HAUS5, ADSL, ZNF777, GRWD1, GBP1, SOCS2-AS1, ADAMTSL5,
DROSHA, PPP2R5D, TLK2, API5, SUPT20HL1, INTS15, ZNF519, DHX35, GTF2F1, MTNAP1, CHD4, NOL9, HOXA11, CRB2, BTBD19, PHC1P1, SNHG32, CDIPT, ZEB1, ST13P4, PRIMPOL, TBC1D28, PRL, TSLIG3B, CPXM1,
MRPL57P7, THAP1, OR52B6, CHERP, SAR1AP1, GPALPP1, LINC02897, ANKRD16, RPL23AP83, MIR3907, BRD1, HPS3, KIAA1614, RNA5SP477, PCDHA7, DPY19L1, HNRNPA3P10, LRFN3, RBM12B, MIR4786, LEMD3, PFN1P12, WASH5P, LINC00028, NGDN,
GBGT1, SCGB2A1, DCAF17, LINC00460, PDCD11, PDZRN3, CA5BP1, HNRNPA1L3, TAS2R3, REM1, NUTF2, DDTP1, SPSB1, RIPOR2, FBH1, PMEL, CLRN1-AS1, PRKDC, KRT18P48, ANTXR2, RTN4R, CICP14, STRIP1, TRAPPC2, CICP24,
RPL21P28, OR8A1, SLIT2-IT1, CRMP1, PIP5K1P2, TRH, UBE2I, TRMT61A, NEMP1, CRAMP1, HNRNPUL1, UNC45A, SLC41A3, TUBA3D, CCT3, CRNKL1, WT1-AS, KIAA1143, SYS1, RTTN, OLFML2A, PRPF31, NEDD1, OR52H2P, DVL2,
PHC1, THPO, BCORL1, COL1A1, NRXN2, COL3A1, TRAF3IP2, MORF4L2-AS1, STRA6, ZNF704, MAP2K7, LDB2, CYP2U1, LINC00475, EFNB3, ZNF969P, USP25, HAND2-AS1, SYT2, DUSP12, ZNF689, USP42, TULP1, STAT5B, CCNB1IP1,
CBX3P2, AHDC1, OR52H1, TOMM22P5, JADE3, EEF1A1P29, MORF4L2, IFT38, L3MBTL3, KCNK4, SNORD57, ARHGEF17, CDC20B, MIR1302-5, SPA17P1, HCFC1R1, CAVIN3, DKKL1, PRRC2B, XRCC1, TPRA1, SSRP1, ZKSCAN4, BRPF1, RPL23AP46,
CTTN, FAHD2P1, TSPEAR-AS1, ZNF609, KRT18P37, ZNF469, MED28, MAP1S, SLC25A21, CTDSP2, ANGPTL1, TCEAL3, MGA, DNAAF5, MEX3D, TUBBP1, IFNA7, SAAL1, ATP6V0E1P3, DZIP1L, MIR3164, FOXO6, B3GALT6, ADAM11, TRANK1,
AMBRA1, SNRNP200, PCDHA10, IGFBP1, GLIPR2, ZC4H2, RYR3, SOCS2, HNRNPA1P53, PLCG1, TPGS1, HNRNPA1P14, LIX1L, RPL9P3, SLC35E2A, CIZ1, WWC2-AS2, NRP2, GLI3, RAB3IL1, SMIM8, ZNF503-AS2, LINC00237, CTSF, RPL9P16,
CPT1C, CYP2F2P, PFN1P6, NFATC4, SPTAN1, IPO8, CTXN1, MIR4754, DUXAP5, OR4F6, MYG1, CER1, SLC39A3, RNA5SP488, LRRN4CL, ZNF526, SUGT1P1, PROSER3, BLMH, CCDC102A, TTC28, TCEAL7, TEX30, RRM2P3, HMGN1P2,
PRAME, EXTL3, GAPDHP72, KATNAL1, IGFBP5, RPL34P31, DENND2A, ICE1, CDH13, TMED10P2, ZNF962P, AGTR2, PIGFP2, TMED11P, LPCAT2, ADAM33, FAM138B, LINC00624, GFOD3P, ZC3H4, CTNNBL1, SINHCAFP1, KCNN3, DHX30, SLC7A8,
OXTR, COL5A1-AS1, ZNF35, GOLGA6C, CICP26, OR8H3, PSMD3, SERPIND1, RFC4, ZBTB22, RPL23AP79, AMER1, ZBTB26, BOLA3-DT, HNRNPLL, HMCN2, IMPDH1P4, DIPK1A, FAM138A, CYP1B1-AS1, LDB1, TRIM9, PCDHB9, VWA7, COX5BP6,
WFS1, ZNF214, RNF31, LLGL1, KHNYN, LIN37, COL6A4P2, OR52R1, HNRNPA1P61, GALNT18, AARSD1, CARM1, FHIP2A, NPM1P14, KCTD7, HPCAL1, RNASE13, KANSL1, BASP1P1, NXNL2, DHX9, MAPK12, GATA2, GNB3, LINC00598,
FBLIM1, OR4S2, METTL16, SPIN1, MRI1, SBK2, ZNF853, PHB1P7, NAA10, TJP1, ZNF850, CCNY, MATN1, CST1, SNORD103B, PCDHGA9, LAMTOR3, PTPRR, C4orf46, HNRNPA1P6, NFIX, RPRM, BPESC1, ZNF384, NDN,
NIFKP1, SEPTIN1, CICP1, ZNF660, PXYLP1, PSPC1, PRM3, PTMA, ADGRL1, MLLT1, UBLCP1, STRN4, ITPR1, RPS7P12, PFN1P8, ARL15, LINC00173, THG1L, TRIM65, FBXL7, FOXL2NB, SH3PXD2B, MEF2C-AS1, FKBP7, PTBP2,
MTLN, ZNF835, RFXAP, SUPT20H, MED4, POLDIP3, ASZ1, DYNC1I2, COL4A5, NRDE2, PIANP, ZNF785, USP1, MIR548I1, PPT2, MAGOH, OSTCP1, TMEM240, LOXL3, NONO, POMZP3, KALRN, GPR139, ZNF699, DNM3OS,
LAS1L, OR4F17, TSTD2, HNRNPRP1, JPH4, FIGNL1, MAMSTR, DPRXP6, GTF2H4, MXRA8, PKNOX1, GNB5, RNA5SP490, PGM5-AS1, LUC7L3, WDR46, YWHAQ, SNORA36A, HSD17B1P1, DYNC2LI1, MIR3622B, MIB1, OSGIN2, PCDHB3, LAPTM4A,
HMGB3P3, TSLIG2, SNAP47, LINC02693, PRPF8, MIR579, KCND1, JAM3, SKI, THAP7-AS1, SERTM1, XAB2, HSP90AA4P, SPEF2, MXRA7, PCMTD1P2, TOP2B, SNRPEP4, NPM1P11, PCDHGB3, RBMX, ZSCAN25, PCDH20, ZNF723, STON1,
FDX1P2, MAFK, KAT7, SPEM1, GLG1, MYLK-AS1

Low expression (300):
IBSP, LINC00589, ACTL11P, BTF3L4P1, TSTD1, TRGVA, LINC00659, TMSB4Y, KLF1, CSF2, ABCB11, C4orf51, HMGN2P7, LINC00322, ANOS2P, OR13F1, THAP12P3, ELOCP2, LINC00467, ZIC5, UCN3, C10orf67, IGLV2-34, TSPAN33, PAX7,
UTY, BEST3, RAB3B, SNX18P26, FAAHP1, FAM24A, MIR4653, SCRT2, HSFY3P, RPL32P33, OR7E26P, SNORD105, AFG3L2P1, BIN2P1, IL38, ST13P16, ACTBP9, ALG3P1, NKAIN1P1, PHF5AP1, OTX2-AS1, NPHS2, FGD4, IGHV3-47, RPS8P6,
SPO11, VDAC1P2, PPY2P, MIR616, CXCL8, LINC00226, RNU5A-1, FAM230C, NEUROG3, KLHL6-AS1, UGT1A4, NLGN4Y, NAV2-AS5, LDHC, AQP4, GAPDHP48, H2BC4, NPFFR2, DGAT2, THEM5, PRKY, ANXA8, TXLNGY, H2AC4, MTARC1,
EIF4E1B, ELL2, USP9Y, POU4F1, RBP4, RPS27AP3, IL36RN, SAA2-SAA4, CLVS1, MT3, TMCO5B, ANGPTL4, GGTLC1, EGR4, IGKV1OR2-108, PNPO, SAA1, SAA2, LDHAL6EP, SLC25A52, MTND4P9, ADGRA1, ZIC2, LAMB3, SLC49A4,
DDX3Y, TTTY15, WFDC12, FTCDNL1, LINC00278, FOXL3-OT1, MIR661, ZBTB8OSP1, CT45A5, MIR567, TRGJP, POM121L8P, TMEM225, OR5AN1, PDCL3P7, ALG1L5P, TRBV20OR9-2, SNORD13, TSPY2, CENPN, ARGFX, LINC00393, CCNQP1, HSPD1P1, MTTP,
SORCS3-AS1, ZCCHC13, SEMG2, OR5H1, TRIM60, ELL2P1, DLX2, FLT1P1, IL37, IGHV3-16, LIPH, PPIF, CYMP, PCED1CP, NWD2, MAFA, NDUFB1P1, MKRN9P, HMX3, C5orf47, SLC16A10, PSMC1P2, CYP2AB1P, ARSDP1, RIDA,
ENPP5, LRRIQ3, TLX1NB, GABRR3, CUBNP2, MIR4500HG, RRAGD, STEAP3, KDM5D, MAGEB2, FRMPD1, ATP5F1AP1, TTTY14, AMTN, RNASEH1P2, PFKFB1, SNORA25, CALR4P, TAS2R2, EPB41L4B, GCLM, SYCE3, IGSF11-AS1, CALCA, MYRFL,
GSTA7P, KRT8P48, RELT, ATP5MC1P6, CREG2, PAWRP1, TLX2, CCDC162P, ABHD5, CLLU1-AS1, AKR1B15, BMP5, CA2, AOX2P, STK17A, FCRLA, GAGE12I, MTCO3P2, CDY4P, ZFY-AS1, ZNF885P, RNA5SP492, FAM224A, ATP5PFP1, LINC00265-3P,
NAP1L1P2, SNRPGP9, ZNF839P1, MTCO2P1, GYG1P3, PTCD2P2, ARF4P4, MIR657, FBXO36-IT1, MAPK6P4, PPP6R2P1, RNASEH2CP1, PYDC2, SUMO1P2, MIR3944, OR10J3, H3C11, DPRXP5, CBX4, PEX5L-AS1, CXADRP3, TRBV1, AKR1C4, CHRNA9, OR7E103P,
BCORP1, ELAVL4, KIRREL3-AS2, LINC00603, DEFA6, NXF3, GLRX, RASSF4, MTFP1, KRT83, TEX35, EEF1A2, C13orf42, FBP2, OR8B8, ARSFP1, GATM, TNFSF13B, RNF128, CDK2AP2P1, UCHL3, SLC7A5, P2RY2, AKR1C5P, FAM167A,
RAPSN, RPS4Y1, IL27, TUBBP9, LCE1C, CCL20, GAB4, FOXR2, VDAC1, MT1XP1, SMPD3, LINC00160, KRTAP15-1, INSM1, DENND1B, CAMP, PGAM1P7, STAC3, KRTAP4-4, RNF151, KRT18P59, C1GALT1, GPD1, EIF1AY, NPY2R,
ACSL6, HNRNPLP1, EZR, CYCS, BSND, GPRC5D, ATP6V0D2, HK2, MTND5P15, GPR155, ACOX1, SPHKAP, NTSR1, RAB3IP, ZC3H12A, ING2, SCN9A, FFAR4, DSCAM-AS1, KRT25, GAGE2A, VSTM2A, PCDH9, TTC9, SOX9

Gene set: uterus
An organ of the female mammal for containing and usually for nourishing the young during development previous to birth. (BRENDA Tissue and Enzyme Source Ontology, BTO_0001424)
